ZNF48 (zinc finger protein 48) (part 1 of 2)
Homo sapiens, TFLink, small- and large-scale evidence

Targets (7154):
A2M, AAAS, AACS, AAGAB, AAK1, AAR2, AARSD1, AASDH, AASS, AATF, ABAT, ABCA2, ABCA3, ABCA5, ABCB10, ABCB4, ABCB6, ABCB7, ABCB8, ABCB9, ABCC3, ABCC4, ABCC5, ABCD4, ABCE1,
ABCF1, ABCG2, ABHD1, ABHD10, ABHD12, ABHD13, ABHD14A, ABHD14A-ACY1, ABHD14B, ABHD16A, ABHD17B, ABHD17C, ABHD3, ABHD4, ABHD5, ABI2, ABITRAM, ABL1, ABL2, ABLIM2, ABLIM3, ABR, ABRAXAS1, ABRAXAS2, ABT1,
ACAA1, ACAA2, ACACA, ACACB, ACAD10, ACAD8, ACAD9, ACADM, ACADS, ACADSB, ACADVL, ACAP2, ACAP3, ACAT1, ACBD4, ACBD5, ACBD7, ACCS, ACE, ACER3, ACIN1, ACLY, ACOT13, ACOT7, ACOT8,
ACOT9, ACOX2, ACOX3, ACP1, ACP2, ACP5, ACP6, ACSF2, ACSF3, ACSL3, ACSL6, ACSM1, ACSM2B, ACSS2, ACSS3, ACTB, ACTG1, ACTL6B, ACTN1, ACTN2, ACTN4, ACTR3B, ACTR3C, ACTR5, ACVR1,
ACVR1C, ACY1, ACY3, ACYP2, ADA, ADAM28, ADAMTS19, ADAMTS4, ADAMTS6, ADAMTSL2, ADAMTSL5, ADAP1, ADAP2, ADARB1, ADAT1, ADAT2, ADAT3, ADCK1, ADCY4, ADCY7, ADCY9, ADGB, ADGRA3, ADGRB3, ADGRE3,
ADGRG6, ADH5, ADHFE1, ADIPOR2, ADM2, ADNP, ADORA2A, ADPRM, ADPRS, ADRA1B, ADRA2A, ADRA2C, ADRM1, ADSL, ADSS1, AEN, AFAP1L1, AFDN, AFF1, AFF4, AFG1L, AFG2A, AFG3L2, AFMID, AGA,
AGAP1, AGAP3, AGBL2, AGFG1, AGGF1, AGK, AGL, AGMAT, AGO2, AGO3, AGPAT1, AGPAT3, AGRN, AGT, AGXT, AHCY, AHCYL2, AHDC1, AHI1, AHNAK, AHR, AHRR, AHSA2P, AHSG, AIFM2,
AIG1, AIMP1, AIMP2, AIRIM, AJAP1, AJUBA, AK2, AK3, AK6, AKAIN1, AKAP1, AKAP10, AKAP17A, AKAP19, AKAP7, AKAP8L, AKAP9, AKIP1, AKIRIN1, AKR1A1, AKR1B15, AKR1C1, AKR1C3, AKR1C4, AKR7A2,
AKT2, AKTIP, ALAD, ALAS1, ALCAM, ALDH1A2, ALDH1L1, ALDH2, ALDH3A1, ALDH3A2, ALDH3B1, ALDH4A1, ALDH5A1, ALDH6A1, ALDH7A1, ALDH9A1, ALDOA, ALG1, ALG10, ALG10B, ALG11, ALG12, ALG13, ALG14, ALG2,
ALG3, ALG5, ALG8, ALG9, ALKAL2, ALKBH1, ALKBH2, ALKBH3, ALKBH4, ALKBH5, ALKBH7, ALPL, ALYREF, AMACR, AMBP, AMBRA1, AMD1, AMDHD2, AMER3, AMMECR1L, AMN1, AMOTL2, AMPD3, ANAPC10, ANAPC11,
ANAPC16, ANAPC2, ANAPC4, ANAPC7, ANG, ANGPTL4, ANGPTL8, ANK1, ANKAR, ANKEF1, ANKHD1, ANKLE2, ANKMY1, ANKMY2, ANKRD10, ANKRD11, ANKRD12, ANKRD13D, ANKRD16, ANKRD17, ANKRD20A3P, ANKRD20A4P, ANKRD23, ANKRD24, ANKRD26,
ANKRD28, ANKRD31, ANKRD36, ANKRD36B, ANKRD36C, ANKRD37, ANKRD39, ANKRD40, ANKRD42, ANKRD46, ANKRD54, ANKRD6, ANKRD63, ANKRD65, ANKS1A, ANKS3, ANKS6, ANLN, ANO10, ANO3, ANO6, ANO7, ANO8, ANP32E, ANPEP,
ANTKMT, ANXA11, ANXA2, ANXA3, ANXA4, ANXA5, ANXA9, AOPEP, AOX1, AP1AR, AP1B1, AP1M2, AP2A2, AP2B1, AP2M1, AP2S1, AP3B2, AP3D1, AP3M2, AP3S1, AP3S2, AP4E1, AP4M1, AP4S1, AP5M1,
AP5S1, AP5Z1, APAF1, APBA1, APBA3, APBB2, APC, APC2, APEX1, APH1A, APH1B, API5, APLF, APLP2, APMAP, APOA2, APOA5, APOB, APOC2, APOC3, APOC4, APOE, APOL2, APP, APPBP2,
APPL1, APPL2, APRT, AQP10, ARAF, ARAP1, ARCN1, AREG, ARFGAP2, ARFGAP3, ARFGEF2, ARFGEF3, ARFIP1, ARFIP2, ARFRP1, ARG2, ARGLU1, ARHGAP1, ARHGAP11B, ARHGAP12, ARHGAP17, ARHGAP18, ARHGAP21, ARHGAP22, ARHGAP23,
ARHGAP25, ARHGAP27, ARHGAP28, ARHGAP32, ARHGAP33, ARHGAP40, ARHGAP45, ARHGEF1, ARHGEF11, ARHGEF12, ARHGEF17, ARHGEF18, ARHGEF2, ARHGEF25, ARHGEF3, ARHGEF37, ARHGEF39, ARHGEF40, ARHGEF7, ARID1A, ARID1B, ARID2, ARID3A, ARID4A, ARID5B,
ARIH1, ARK2N, ARL13B, ARL14EP, ARL15, ARL2BP, ARL4D, ARL5A, ARL5B, ARL6IP1, ARL6IP4, ARL6IP5, ARL8B, ARMC1, ARMC5, ARMC7, ARMH1, ARMH3, ARMH4, ARPC1A, ARPC1B, ARPC2, ARPC5L, ARRB1, ARRDC2,
ARRDC3, ARRDC4, ARSA, ARSB, ART4, ARV1, ARX, ASAH1, ASAH2B, ASAP1, ASAP2, ASB13, ASB16, ASB3, ASB6, ASB7, ASB9, ASCC1, ASCC3, ASF1A, ASGR1, ASGR2, ASH1L, ASIC3, ASL,
ASMTL, ASPA, ASPDH, ASPH, ASPNAT, ASPSCR1, ASTE1, ASTN2, ASXL1, ASXL2, ATAD1, ATAD2, ATAD2B, ATAD3A, ATAD3B, ATAD3C, ATE1, ATF1, ATF2, ATF3, ATF4, ATF7, ATF7-NPFF, ATF7IP, ATF7IP2,
ATG10, ATG12, ATG13, ATG16L1, ATG16L2, ATG2A, ATG3, ATG4B, ATG4C, ATG5, ATG7, ATIC, ATL2, ATM, ATMIN, ATOH8, ATOX1, ATP13A3, ATP13A4, ATP1A1, ATP1B1, ATP1B3, ATP23, ATP2A2, ATP2B1,
ATP2C1, ATP4A, ATP5F1B, ATP5F1E, ATP5IF1, ATP5MC1, ATP5MC2, ATP5MC3, ATP5MF, ATP5MF-PTCD1, ATP5MJ, ATP5MK, ATP5PD, ATP5PF, ATP5PO, ATP6V0A1, ATP6V0C, ATP6V0D1, ATP6V1A, ATP6V1B2, ATP6V1C1, ATP6V1E2, ATP6V1G1, ATP6V1G2, ATP6V1G2-DDX39B,
ATP6V1H, ATP7B, ATP9B, ATPAF1, ATPSCKMT, ATR, ATRAID, ATRIP, ATRN, ATXN1L, ATXN2, ATXN2L, ATXN3, ATXN7L1, AUH, AUNIP, AUP1, AURKAIP1, AUTS2, AVEN, AVIL, AVL9, AVPI1, AXIN1, AXIN2,
AXL, AZI2, AZIN1, B2M, B3GALT6, B3GAT3, B3GLCT, B3GNT8, B4GALNT1, B4GALT1, B4GALT2, B4GALT3, B4GALT4, B4GALT5, B4GALT6, B4GALT7, B9D1, B9D2, BACE1, BACH1, BAD, BAG3, BAG5, BAIAP2, BAIAP2L1,
BAMBI, BANF1, BANP, BAP1, BAP18, BARHL1, BATF2, BATF3, BAX, BAZ1A, BAZ2A, BAZ2B, BBC3, BBIP1, BBOX1, BBS12, BBS4, BBS5, BBS9, BBX, BCAM, BCAP29, BCAR1, BCAR3, BCAS3,
BCAS4, BCAT1, BCKDHA, BCKDK, BCL10, BCL2L1, BCL2L11, BCL2L12, BCL2L2, BCL3, BCL6, BCL6B, BCL7B, BCL7C, BCL9L, BCLAF1, BCORL1, BECN1, BEND3, BEND6, BEST3, BET1L, BEX3, BFAR, BFSP1,
BHMT, BHMT2, BICD1, BICDL1, BICRA, BIN1, BIRC2, BIRC5, BIRC6, BIRC7, BIVM, BKGD, BLM, BLNK, BLOC1S1, BLOC1S3, BLOC1S5, BLOC1S5-TXNDC5, BLOC1S6, BLTP1, BLTP3A, BLTP3B, BLVRA, BMAL1, BMF,
BMI1, BMP1, BMP2K, BMP4, BMP6, BMPR2, BMS1, BNIP1, BNIP2, BNIP3, BOD1L1, BOK, BOLA1, BOP1, BORCS5, BORCS7, BORCS7-ASMT, BORCS8, BPGM, BPHL, BPIFB2, BPNT1, BPTF, BRAF, BRAP,
BRCC3, BRD2, BRD3, BRD8, BRF1, BRF2, BRI3, BRIX1, BRPF3, BRSK1, BRSK2, BRWD1, BSCL2, BSX, BTBD1, BTBD10, BTBD18, BTBD2, BTF3L4, BTG1, BTK, BTRC, BUB3, BUD13, BZW1,
BZW2, C11orf24, C11orf68, C11orf71, C12orf43, C12orf76, C14orf119, C14orf93, C15orf40, C16orf46, C17orf100, C17orf113, C17orf58, C17orf67, C17orf75, C18orf21, C18orf32, C18orf54, C19orf12, C19orf47, C19orf67, C1D, C1GALT1C1L, C1orf105, C1orf198,
C1orf52, C1orf53, C1orf74, C1QL4, C1QTNF1, C1QTNF5, C1RL, C21orf91, C22orf23, C22orf39, C2CD2, C2CD2L, C2CD3, C2CD4A, C2orf15, C2orf42, C2orf68, C2orf72, C2orf76, C2orf78, C2orf81, C3, C3orf52, C4orf36, C4orf46,
C5AR1, C5orf15, C5orf24, C5orf63, C6orf120, C6orf136, C6orf47, C6orf52, C6orf62, C7orf25, C8B, C8orf33, C8orf82, C8orf88, C9, C9orf43, C9orf78, C9orf85, CA11, CA13, CA14, CA5A, CAAP1, CAB39, CAB39L,
CABIN1, CABLES1, CABLES2, CABYR, CACNA1A, CACNA2D4, CACNB1, CACNB3, CACNB4, CACNG2, CACTIN, CACUL1, CAD, CADM1, CADPS2, CAGE1, CALB1, CALB2, CALD1, CALM1, CALM2, CALM3, CALML4, CAMK1, CAMK2B,
CAMK2G, CAMK2N2, CAMKK1, CAMKK2, CAMKMT, CAMLG, CAMTA2, CAND1, CANT1, CANX, CAP1, CAP2, CAPG, CAPN1, CAPN12, CAPN5, CAPNS1, CAPRIN2, CAPS2, CAPZA2, CAPZB, CARD19, CARINH, CARMIL1, CARS1,
CARS2, CASC3, CASD1, CASKIN2, CASP10, CASP7, CASP9, CASS4, CAST, CASTOR1, CASTOR2, CASTOR3P, CASZ1, CAT, CATSPERD, CATSPERG, CATSPERZ, CBFA2T2, CBFB, CBLB, CBLC, CBLL1, CBLN2, CBLN3, CBX1,
CBX2, CBX3, CBX4, CC2D1B, CC2D2B, CCAR1, CCAR2, CCDC102A, CCDC107, CCDC110, CCDC112, CCDC122, CCDC124, CCDC125, CCDC126, CCDC137, CCDC138, CCDC14, CCDC142, CCDC144A, CCDC150, CCDC157, CCDC159, CCDC170, CCDC181,
CCDC192, CCDC22, CCDC24, CCDC28A, CCDC28A-AS1, CCDC30, CCDC34, CCDC40, CCDC43, CCDC47, CCDC51, CCDC57, CCDC6, CCDC61, CCDC68, CCDC69, CCDC7, CCDC71L, CCDC77, CCDC82, CCDC83, CCDC86, CCDC88A, CCDC88B, CCDC88C,
CCDC90B, CCDC91, CCDC92, CCDC97, CCL16, CCL28, CCN1, CCN2, CCNB1IP1, CCNB2, CCNC, CCND1, CCND3, CCNDBP1, CCNE1, CCNE2, CCNG1, CCNG2, CCNI, CCNJ, CCNJL, CCNK, CCNL1, CCNP, CCNT1,
CCNY, CCNYL1, CCP110, CCPG1, CCS, CCT2, CCT4, CCT5, CCT6B, CCZ1, CCZ1B, CD109, CD163L1, CD22, CD24, CD274, CD2BP2, CD300LG, CD320, CD63, CD7, CD72, CD83, CD8A, CD99,
CDADC1, CDC123, CDC14A, CDC14B, CDC16, CDC23, CDC25B, CDC25C, CDC27, CDC37L1, CDC40, CDC42, CDC42BPA, CDC42BPB, CDC42EP1, CDC42EP3, CDC42EP4, CDC42SE1, CDC42SE2, CDC7, CDC73, CDCA2, CDCA5, CDCA7, CDCA8,
CDH15, CDH24, CDHR3, CDIN1, CDIP1, CDIPT, CDK11A, CDK11B, CDK12, CDK13, CDK17, CDK18, CDK2AP1, CDK4, CDK5RAP1, CDK5RAP2, CDK5RAP3, CDK6, CDK7, CDK9, CDKL1, CDKL3, CDKL4, CDKL5, CDKN1A,
CDKN1B, CDKN2A, CDKN2C, CDKN3, CDR2, CDR2L, CDS2, CDV3, CDYL, CDYL2, CEACAM7, CEBPA, CEBPB, CEBPD, CELF1, CELSR1, CEMIP, CEMP1, CENPA, CENPB, CENPC, CENPE, CENPQ, CENPS, CENPS-CORT,
CENPT, CENPU, CENPV, CEP112, CEP131, CEP135, CEP164, CEP170, CEP19, CEP250, CEP290, CEP295, CEP350, CEP41, CEP43, CEP55, CEP57, CEP57L1, CEP68, CEP70, CEP83, CEP95, CEPT1, CERK, CERS2,
CERS4, CES1, CES2, CETN3, CFAP20, CFAP206, CFAP210, CFAP276, CFAP410, CFAP418, CFAP43, CFAP46, CFAP52, CFAP53, CFAP54, CFAP57, CFAP61, CFAP65, CFAP68, CFAP90, CFAP97, CFB, CFD, CFDP1, CFI,
CFL1, CFL2, CFLAR, CGN, CGRRF1, CH25H, CHAF1B, CHAMP1, CHCHD1, CHCHD3, CHCHD6, CHCHD7, CHCT1, CHD1, CHD1L, CHD2, CHD3, CHD4, CHD6, CHD7, CHD8, CHD9, CHDH, CHEK1, CHERP,
CHFR, CHIC2, CHID1, CHIT1, CHKA, CHML, CHMP2A, CHMP3, CHMP4A, CHMP4B, CHMP4C, CHMP6, CHMP7, CHORDC1, CHP1, CHRAC1, CHRD, CHRDL2, CHRNA4, CHRNA7, CHST10, CHST3, CHST8, CHSY1, CHTF8,
CHTOP, CHUK, CHURC1, CHURC1-FNTB, CIAO1, CIAO2A, CIAO2B, CIAO3, CIAPIN1, CIB2, CIC, CIDEC, CILK1, CIMAP3, CIMIP2B, CIMIP6, CIRBP, CIRSR, CISD2, CISD3, CISH, CIT, CITED2, CIZ1, CKAP5,
CKLF, CKLF-CMTM1, CKS2, CLASP2, CLCC1, CLCN3, CLCN4, CLCN7, CLDN1, CLDN15, CLDN16, CLDN23, CLDND1, CLGN, CLHC1, CLIC1, CLIC4, CLIP4, CLK1, CLK2, CLK3, CLMN, CLN5, CLN6, CLN8,
CLNS1A, CLOCK, CLP1, CLPB, CLPSL2, CLSTN3, CLTA, CLTC, CLU, CLUH, CLUL1, CLYBL, CMBL, CMC1, CMPK1, CMPK2, CMTM3, CMTM6, CMTM8, CMTR1, CMTR2, CNBD2, CNBP, CNEP1R1, CNIH1,
CNIH2, CNIH3, CNKSR3, CNN1, CNNM2, CNNM3, CNNM4, CNOT10, CNOT12, CNOT2, CNOT6L, CNOT9, CNP, CNPPD1, CNPY4, CNTNAP2, CNTNAP3C, CNTNAP5, CNTRL, CNTROB, COA1, COA6, COA7, COA8, COBLL1,
COCH, COG1, COG2, COG3, COG4, COG5, COG6, COG7, COG8, COIL, COL18A1, COL19A1, COL22A1, COL27A1, COL4A3, COL6A1, COL9A2, COMMD1, COMMD10, COMMD2, COMMD4, COMMD6, COMMD7, COMMD8, COMMD9,
COMT, COMTD1, COP1, COPA, COPRS, COPS4, COPS5, COPS6, COPS7A, COPS7B, COPS8, COPS9, COPZ1, COQ10A, COQ10B, COQ3, COQ4, COQ5, COQ6, COQ8A, COQ8B, COQ9, CORO1A, CORO1B, CORO2A,
CORO7, CORO7-PAM16, COX10, COX14, COX16, COX17, COX18, COX20, COX4I1, COX5A, COX5B, COX7A2L, COX7C, COXFA4, COXFA4L3, CPAP, CPB2, CPD, CPE, CPEB3, CPEB4, CPED1, CPLANE1, CPLX2, CPN2,
CPNE2, CPNE3, CPNE8, CPOX, CPPED1, CPQ, CPS1, CPSF1, CPSF2, CPSF3, CPSF4, CPT1C, CPT2, CRACR2B, CRADD, CRAT, CRBN, CRCP, CREB3, CREBL2, CREBZF, CREG1, CRELD2, CRHR1, CRIM1,
CRIP1, CRIPT, CRKL, CRLF1, CRLS1, CROT, CRTAP, CRTC1, CRTC2, CRY1, CRYBG1, CRYL1, CRYM, CRYZ, CRYZL1, CS, CSDE1, CSGALNACT1, CSGALNACT2, CSMD3, CSNK1A1, CSNK1D, CSNK1E, CSNK1G2, CSNK2A1,
CSNK2A2, CSNK2B, CSPP1, CSRNP1, CSRNP2, CSRP1, CSTB, CSTF2, CSTF3, CSTPP1, CT62, CTBS, CTDNEP1, CTDP1, CTDSP1, CTDSP2, CTDSPL, CTH, CTIF, CTNNA1, CTNNB1, CTNNBIP1, CTPS2, CTR9, CTSA,
CTSB, CTSC, CTSD, CTSH, CTTN, CTU2, CTXN2, CUEDC1, CUEDC2, CUL2, CUL3, CUL4A, CUL4B, CUL5, CUL7, CUL9, CUX1, CWC22, CWC25, CWC27, CWF19L1, CX3CL1, CXCL12, CXCL2, CXCL8,
CXXC1, CXXC4, CXXC5, CYB561D1, CYB561D2, CYB5B, CYB5D2, CYB5R4, CYBC1, CYC1, CYFIP1, CYFIP2, CYGB, CYP17A1, CYP27A1, CYP2E1, CYP2F1, CYP2J2, CYP3A43, CYP4F12, CYP4F3, CYP4V2, CYP8B1, CYREN, CYRIB,
CYTH2, CZIB, DAB1, DAB2, DAB2IP, DAG1, DAGLA, DAGLB, DALRD3, DAO, DAPK2, DAPK3, DAXX, DAZAP1, DAZAP2, DBF4, DBF4B, DBI, DBN1, DBNDD1, DBR1, DBT, DCAF11, DCAF13, DCAF16,
DCAF17, DCAF5, DCAF6, DCAF7, DCAF8, DCAKD, DCBLD2, DCK, DCLRE1A, DCP1A, DCP1B, DCP2, DCPH1, DCTD, DCTN1, DCTN4, DCTN5, DCUN1D1, DCUN1D2, DCUN1D3, DCUN1D4, DCUN1D5, DCXR, DDAH1, DDB1,
DDHD2, DDIT3, DDIT4, DDO, DDR1, DDX1, DDX10, DDX18, DDX19B, DDX21, DDX23, DDX31, DDX39A, DDX42, DDX46, DDX5, DDX50, DDX51, DDX52, DDX55, DDX56, DDX59, DDX6, DDX60L, DEAF1,
DECR1, DECR2, DEF6, DEGS1, DEK, DELE1, DENND10, DENND11, DENND1A, DENND1B, DENND2B, DENND2D, DENND4B, DENND4C, DENND5A, DENND5B, DENND6A, DENND6B, DENR, DEPDC1, DEPDC1B, DEPDC4, DEPDC5, DEPDC7, DEPP1,
DERA, DERL1, DERL2, DERPC, DESI2, DET1, DFFA, DGAT1, DGCR6L, DGCR8, DGKA, DGKD, DGKE, DGLUCY, DHCR24, DHDDS, DHDH, DHFR, DHFR2, DHODH, DHPS, DHRS1, DHRS12, DHRS2, DHRS3,
DHRS4, DHRS4L2, DHRS7, DHX16, DHX30, DHX33, DHX34, DHX36, DHX37, DHX8, DIABLO, DIAPH1, DIAPH3, DICER1, DIDO1, DIO1, DIP2A, DIP2B, DIP2C, DIS3L, DIS3L2, DISC1, DISP2, DIXDC1, DKK1,
DLAT, DLC1, DLEU1, DLG1, DLG4, DLG5, DLGAP4, DLK1, DLL1, DLL3, DLL4, DLST, DLX1, DLX6, DMAC2, DMAP1, DMGDH, DMKN, DMRT2, DMTF1, DMTN, DMWD, DNAAF1, DNAAF10, DNAAF11,
DNAAF19, DNAAF3, DNAAF4, DNAAF5, DNAAF8, DNAH10, DNAH11, DNAH12, DNAH14, DNAH2, DNAJA2, DNAJA3, DNAJB1, DNAJB12, DNAJB13, DNAJB2, DNAJB4, DNAJB5, DNAJB9, DNAJC10, DNAJC11, DNAJC18, DNAJC19, DNAJC2, DNAJC24,
DNAJC25, DNAJC25-GNG10, DNAJC4, DNAJC6, DNAJC7, DNAJC8, DNAL4, DNASE1, DNASE2, DNER, DNLZ, DNM1, DNM1L, DNMT1, DNMT3A, DNPEP, DNPH1, DNTTIP1, DNTTIP2, DOCK4, DOCK6, DOCK7, DOCK8, DOK4, DOK6,
DONSON, DORIP1, DOT1L, DPCD, DPF1, DPH5, DPH7, DPP3, DPP4, DPP8, DPP9, DPY19L1, DPY19L3, DPY19L4, DPYSL2, DPYSL3, DR1, DRAM1, DRAM2, DRAP1, DRC10, DRC4, DRC7, DRC8, DRC9,
DRG2, DSCC1, DSE, DSP, DST, DSTN, DTD1, DTD2, DTNA, DTNB, DTWD1, DTWD2, DTX3L, DTX4, DTYMK, DUS1L, DUS2, DUS4L, DUSP1, DUSP10, DUSP12, DUSP16, DUSP18, DUSP19, DUSP23,
DUSP3, DUSP6, DUSP7, DUSP9, DUT, DVL1, DXO, DYM, DYNC2I1, DYNC2I2, DYNC2LI1, DYNLL1, DYNLRB1, DYNLRB2, DYNLT2, DYNLT2B, DYNLT3, DYRK1A, DYRK2, DYRK4, DYSF, E2F2, E2F3, E2F5, E2F6,
EAF1, EAF2, EAPP, EARS2, EBAG9, EBI3, EBPL, ECE1, ECE2, ECHDC1, ECI2, ECPAS, ECSIT, EDC4, EDEM1, EDF1, EDN1, EDRF1, EEA1, EEF1A1, EEF1A2, EEF1AKMT2, EEF1AKMT3, EEF1AKMT4, EEF1AKMT4-ECE2,
EEF1D, EEF1E1, EEF1G, EEF2, EEF2K, EEF2KMT, EEFSEC, EEIG1, EEIG2, EEPD1, EFCAB10, EFCAB14, EFCAB7, EFEMP2, EFHB, EFHC1, EFL1, EFNA3, EFTUD2, EGLN3, EGR2, EHBP1, EHD2, EHD4, EHHADH,
EI24, EIF1AD, EIF1B, EIF2AK1, EIF2AK2, EIF2AK4, EIF2B3, EIF2B4, EIF2B5, EIF2D, EIF3A, EIF3B, EIF3D, EIF3E, EIF3F, EIF3G, EIF3H, EIF3J, EIF3M, EIF4A2, EIF4E2, EIF4EBP2, EIF4ENIF1, EIF4G1, EIF4G2,
EIF4H, EIF5A2, EIF5B, EIF6, EIPR1, ELAC1, ELAC2, ELANE, ELAPOR1, ELAVL1, ELF1, ELF2, ELF3, ELK4, ELL, ELL2, ELMO2, ELMOD2, ELMOD3, ELOA, ELOB, ELOC, ELOVL1, ELOVL2, ELOVL3,
ELOVL6, ELP1, ELP2, ELP4, ELP5, ELP6, EMC1, EMC3, EMC4, EMC6, EMC7, EMC8, EMC9, EME2, EMG1, EMID1, EML3, EML5, EML6, EMSY, EMX1, ENC1, ENDOV, ENGASE, ENHO,
ENKD1, ENO1, ENO3, ENOPH1, ENOSF1, ENOX2, ENPP1, ENPP3, ENTPD2, ENTPD4, ENTPD6, ENTPD8, EOGT, EOLA1, EP400P1, EPB41, EPB41L2, EPB41L4B, EPB41L5, EPDR1, EPG5, EPHA1, EPHA2, EPHA3, EPHB3,
EPHB4, EPHX1, EPHX2, EPM2A, EPN1, EPOR, EPS15, EPS8, EPS8L1, EPS8L2, EPS8L3, ERAP1, ERBB3, ERBIN, ERC1, ERCC1, ERCC3, ERCC4, ERCC5, ERCC6, ERCC6L, ERCC6L2, ERCC8, ERF, ERFE,
ERG28, ERGIC1, ERI1, ERI2, ERLEC1, ERLIN1, ERMAP, ERMARD, ERMP1, ERN1, ERN2, ERRFI1, ERV3-1, ERVK3-1, ESAM, ESCO2, ESD, ESF1, ESR2, ESRRA, ESYT1, ESYT2, ESYT3, ETAA1, ETFA,
ETFDH, ETHE1, ETNK1, ETV2, ETV3, ETV4, ETV5, ETV6, EVA1A, EVA1B, EVI5, EXD1, EXD2, EXD3, EXO5, EXOC1, EXOC2, EXOC3L1, EXOC3L2, EXOC3L4, EXOC5, EXOC7, EXOC8, EXOSC1, EXOSC3,
EXOSC4, EXOSC5, EXOSC6, EXOSC7, EXOSC8, EXOSC9, EXT1, EXT2, EXTL2, EXTL3, EZH1, EZH2, EZR, F10, F11, F2, F2R, FA2H, FAABTP, FAAH, FAAH2, FAAP20, FABP1, FABP5, FADD,
FADS1, FAF1, FAF2, FAH, FAHD1, FAHD2A, FAIM, FAM107B, FAM110A, FAM114A2, FAM117A, FAM117B, FAM120A, FAM120AOS, FAM120B, FAM120C, FAM131A, FAM131C, FAM133B, FAM135A, FAM13B, FAM13C, FAM151B, FAM161A, FAM161B,
FAM162A, FAM168A, FAM168B, FAM171A1, FAM171A2, FAM174A, FAM177A1, FAM182B, FAM184A, FAM187A, FAM20A, FAM20B, FAM216A, FAM217B, FAM219B, FAM220A, FAM222A, FAM227B, FAM228B, FAM229B, FAM32A, FAM43A, FAM47E, FAM50B, FAM53A,
FAM53C, FAM76B, FAM81A, FAM86B1, FAN1, FANCA, FANCC, FANCD2, FANCI, FARP1, FARP2, FARS2, FARSA, FARSB, FASN, FASTK, FASTKD3, FASTKD4, FAT1, FAU, FAXC, FAXDC2, FBF1, FBH1, FBLL1,
FBLN1, FBLN2, FBLN7, FBRS, FBXL12, FBXL14, FBXL17, FBXL18, FBXL2, FBXL20, FBXL3, FBXL4, FBXL5, FBXL6, FBXO11, FBXO15, FBXO17, FBXO2, FBXO21, FBXO22, FBXO24, FBXO25, FBXO28, FBXO30, FBXO31,
FBXO34, FBXO36, FBXO38, FBXO4, FBXO43, FBXO44, FBXO45, FBXO48, FBXO6, FBXO7, FBXW2, FBXW7, FBXW8, FCGRT, FCHO2, FCHSD2, FCSK, FDXACB1, FDXR, FECH, FER, FERMT1, FERMT2, FGD4, FGF11,
FGF18, FGFR1, FGFR1OP2, FGFR4, FGFRL1, FGGY, FH, FHIP1A, FHIT, FHL2, FHOD3, FIBCD1, FIBP, FICD, FIGN, FIGNL1, FILIP1L, FIP1L1, FIRRM, FIS1, FITM2, FKBP10, FKBP14, FKBP1A, FKBP1B,
FKBP4, FKBP7, FKBPL, FKTN, FLII, FLNA, FLOT1, FLRT3, FLT3LG, FLVCR1, FLVCR2, FLYWCH1, FLYWCH2, FMC1, FMNL3, FMO5, FN1, FN3KRP, FNDC1, FNDC3B, FNIP2, FNTA, FNTB, FOS, FOSL2,
FOXA2, FOXA3, FOXJ1, FOXJ2, FOXJ3, FOXK1, FOXK2, FOXL1, FOXM1, FOXN2, FOXN3, FOXO3, FOXO6, FOXP1, FOXP4, FOXQ1, FOXRED2, FPGS, FPGT, FPR1, FRA10AC1, FRAT1, FRAT2, FRG1, FRMD8,
FRRS1, FRS2, FRS3, FRY, FSAF1, FSCN2, FSD1, FSIP1, FSIP2, FST, FSTL3, FTH1, FTL, FTO, FTSJ1, FTSJ3, FUBP1, FUCA1, FUCA2, FUT4, FUT5, FUT6, FUT8, FXN, FXYD5,
FZD1, FZD4, FZD5, FZD6, FZD8, FZD9, G2E3, G3BP1, G3BP2, G6PC3, G6PD, GAB2, GABARAP, GABBR2, GABPA, GAD1, GADD45A, GADD45B, GADD45GIP1, GALK1, GALK2, GALNT1, GALNT18, GALNT2, GALNT4,
GALT, GANC, GAP43, GAPDH, GAPVD1, GAREM1, GAREM2, GARIN2, GAS2, GAS2L3, GASK1B, GATA4, GATA6, GATAD2A, GATAD2B, GATC, GBP2, GBX2, GCAT, GCC2, GCDH, GCFC2, GCH1, GCHFR, GCKR,
GCLC, GCLM, GCN1, GDAP1, GDE1, GDF11, GDF15, GDF5, GDI2, GDNF, GDPD1, GEM, GEMIN5, GEMIN6, GEMIN7, GEMIN8, GEN1, GET4, GFER, GFI1, GFI1B, GFM1, GFM2, GFOD2, GFPT1,
GGA1, GGA2, GGACT, GGCX, GGNBP2, GGT7, GHRHR, GID8, GIN1, GINM1, GINS1, GINS2, GINS3, GINS4, GIPC2, GIPR, GIT2, GJB1, GJC3, GK5, GLB1, GLB1L, GLCCI1, GLCE, GLDC,
GLG1, GLI1, GLI2, GLI4, GLIPR1L1, GLIPR1L2, GLIS2, GLMN, GLOD4, GLRA1, GLRB, GLRX2, GLRX3, GLRX5, GLS, GLS2, GLT8D2, GLTP, GLTPD2, GLUD1, GMCL1, GMDS, GMEB2, GMFB, GMNC,
GMNN, GMPPA, GMPPB, GNAI1, GNAI2, GNAL, GNAS, GNB1, GNB2, GNB4, GNE, GNG10, GNG4, GNG7, GNL2, GNL3, GNPAT, GNPDA2, GNPNAT1, GNPTAB, GNPTG, GNS, GOLGA1, GOLGA6A, GOLGA7,
GOLGA7B, GOLGA8A, GOLM2, GOLPH3, GON4L, GON7, GOPC, GORAB, GORASP1, GORASP2, GOT2, GPAA1, GPALPP1, GPANK1, GPATCH11, GPATCH2, GPATCH2L, GPBP1, GPBP1L1, GPCPD1, GPD1L, GPER1, GPHA2, GPHRA, GPHRB,
GPKOW, GPLD1, GPN3, GPNMB, GPR107, GPR108, GPR137, GPR137C, GPR155, GPR157, GPR158, GPR160, GPR17, GPR176, GPR3, GPR37L1, GPR39, GPR6, GPRC5A, GPRC5C, GPSM2, GPT2, GPX1, GPX3, GPX4,
GRAMD1A, GRAMD2B, GRB2, GRB7, GREB1, GRHL1, GRHPR, GRIA2, GRIK4, GRIN1, GRIN3B, GRINA, GRIPAP1, GRK4, GRM1, GRM2, GRN, GRPEL2, GRSF1, GSDMD, GSE1, GSK3B, GSN, GSPT1, GSR,
GSTA4, GSTCD, GSTK1, GSTM2, GSTM3, GSTO1, GSX1, GTF2A1, GTF2A2, GTF2B, GTF2E2, GTF2F2, GTF2H1, GTF2H2C, GTF2H4, GTF2I, GTF2IRD1, GTF3A, GTF3C1, GTF3C3, GTF3C5, GTF3C6, GTPBP1, GTPBP10, GTPBP3,
GTPBP4, GTPBP8, GUCD1, GUCY1A2, GUK1, GUSB, GXYLT1, GYG1, GYG2, GYS1, GZF1, H1-10, H1-2, H1-4, H2AC11, H2AC20, H2AC21, H2AC7, H2AX, H2AZ1, H2BC12, H2BC17, H2BC21, H2BC3, H2BC4,
H2BC5, H3-3A, H3C1, H4C1, H6PD, HAAO, HACD1, HACD3, HADH, HADHA, HADHB, HAGH, HAMP, HAP1, HAPLN1, HAPLN4, HAPSTR1, HARBI1, HARS1, HARS2, HAUS4, HAVCR2, HAX1, HCCS, HCFC1,
HCFC2, HCN1, HDAC1, HDAC2, HDAC4, HDAC5, HDAC7, HDAC9, HDGF, HDLBP, HEATR1, HEATR5A, HEATR5B, HEATR6, HEBP1, HEBP2, HECTD1, HECTD3, HECTD4, HECW2, HEG1, HELQ, HEMK1, HEMK2, HERC1,
HERC3, HERC4, HERC6, HERPUD1, HERPUD2, HES1, HESX1, HEXD, HEXIM1, HEXIM2, HFE, HGFAC, HHATL, HIBADH, HIBCH, HIC1, HID1, HIF1A, HIF1AN, HIGD1A, HIGD2A, HIGD2B, HIKESHI, HINT2, HINT3,
HIP1, HIP1R, HIRA, HIVEP1, HJURP, HK2, HLA-A, HLA-B, HLA-C, HLA-DMA, HLF, HLX, HMBOX1, HMBS, HMCN1, HMG20B, HMGA1, HMGA2, HMGB1, HMGCL, HMGCS1, HMGN1, HMGN3, HMGN4, HMGXB3,
HMMR, HMOX2, HMSD, HNF1A, HNF1B, HNRNPA1, HNRNPA2B1, HNRNPAB, HNRNPC, HNRNPDL, HNRNPF, HNRNPH1, HNRNPL, HNRNPLL, HNRNPR, HNRNPUL1, HOMER2, HOMER3, HOMEZ, HOOK2, HOXA13, HOXA4, HOXA6, HOXB2, HOXB5,
HOXC9, HPD, HPF1, HPN, HPS1, HPS3, HPS4, HPS5, HRAS, HRC, HRCT1, HRH3, HROB, HS1BP3, HS3ST2, HS3ST3B1, HS6ST1, HS6ST3, HSD11B1L, HSD17B11, HSD17B12, HSD17B14, HSD17B8, HSD3B7, HSDL1,
HSDL2, HSF1, HSF2BP, HSF4, HSP90AA1, HSP90AB1, HSP90B1, HSPA13, HSPA1A, HSPA1B, HSPA6, HSPA8, HSPA9, HSPB6, HSPB9, HSPBAP1, HSPD1, HSPE1, HSPE1-MOB4, HTD2, HTR5A, HTRA2, HUS1, HYAL3, HYOU1,
HYPK, IARS1, IBTK, ICAM3, ICAM5, ICE2, ID2, IDH1, IDH3A, IDH3B, IDI1, IDS, IER2, IER3, IER3IP1, IER5L, IFFO2, IFI30, IFITM2, IFNAR1, IFNAR2, IFNGR1, IFRD1, IFRD2, IFT140,
IFT25, IFT38, IFT46, IFT54, IFT56, IFT57, IFT70B, IFT74, IFT88, IFTAP, IGBP1, IGDCC4, IGF2BP1, IGF2BP2, IGF2BP3, IGF2R, IGFBPL1, IGHMBP2, IGKV6D-41, IGLV1-51, IGLV6-57, IGSF8, IKBKG, IKZF3, IKZF4,
IKZF5, IL10RB, IL11RA, IL12A, IL13RA1, IL17D, IL17RB, IL18, IL18R1, IL1R1, IL1RAP, IL32, IL4R, IL5, IL5RA, IL6, IL6R, IL6ST, ILDR2, ILF3, ILK, ILKAP, IMMP1L, IMMP2L, IMMT,
IMPA2, IMPACT, IMPDH2, ING1, ING5, INHA, INHBE, INIP, INKA1, INKA2, INO80, INPP1, INPP5F, INPP5K, INSIG2, INSR, INTS1, INTS10, INTS12, INTS13, INTS14, INTS15, INTS2, INTS3, INTS5,
INTS6, INTS9, IPO11, IPO13, IPO4, IPO5, IPO9, IPPK, IQCB1, IQCE, IQCH, IQCK, IQCN, IQGAP2, IQSEC1, IRAK1BP1, IRAK2, IRF2, IRF2BP1, IRF2BPL, IRF3, IRF9, IRX3, ISCA2, ISCU,
ISG15, ISG20, ISG20L2, ISLR2, ISM1, ISM2, ISOC1, IST1, ISYNA1, ITFG2, ITGA2, ITGA3, ITGA5, ITGA6, ITGA7, ITGAL, ITGAV, ITGB1, ITGB1BP1, ITGB2, ITGB3, ITGB3BP, ITGB4, ITGB5, ITGB7,
ITIH1, ITK, ITLN2, ITPK1, ITPKA, ITPR1, ITPR2, ITPRID2, ITPRIPL2, ITSN1, ITSN2, IVD, IVNS1ABP, IWS1, JADE1, JADE2, JAG1, JAGN1, JAK3, JARID2, JDP2, JKAMP, JMJD1C, JMJD4, JMJD7,
JOSD1, JOSD2, JPT1, JRK, JRKL, JSRP1, JTB, JUND, JUP, KALRN, KANK2, KANSL1, KANSL2, KANSL3, KANTR, KAT14, KAT2A, KAT2B, KAT6B, KAT8, KATNA1, KATNAL1, KATNAL2, KATNBL1, KBTBD2,
KBTBD4, KCMF1, KCNA7, KCNB1, KCNC1, KCNG3, KCNH1, KCNH5, KCNH6, KCNIP2, KCNJ10, KCNJ11, KCNK12, KCNMB4, KCNQ2, KCNS2, KCNT1, KCTD11, KCTD14, KCTD15, KCTD18, KCTD2, KCTD20, KCTD3, KCTD5,
KCTD6, KCTD7, KCTD8, KCTD9, KDELR1, KDM2A, KDM2B, KDM3A, KDM3B, KDM4A, KDM4C, KDM5A, KDM5B, KDM5D, KDM7A, KEAP1, KHDRBS1, KHDRBS3, KHK, KHNYN, KHSRP, KIAA0232, KIAA0319, KIAA0319L, KIAA0513,
KIAA0753, KIAA0825, KIAA1143, KIAA1217, KIAA1328, KIAA1586, KIAA1755, KIAA1958, KICS2, KIF12, KIF13A, KIF14, KIF15, KIF16B, KIF20A, KIF20B, KIF21A, KIF22, KIF23, KIF27, KIF2A, KIF3A, KIF3B, KIF3C, KIF5A,
KIF9, KIFBP, KIFC3, KIRREL3, KLC1, KLC2, KLF11, KLF16, KLF3, KLF5, KLF6, KLHDC1, KLHDC10, KLHDC2, KLHDC3, KLHDC8B, KLHL11, KLHL12, KLHL17, KLHL18, KLHL2, KLHL21, KLHL22, KLHL23, KLHL24,
KLHL25, KLHL27, KLHL28, KLHL31, KLHL36, KLHL5, KLK2, KLK6, KLLN, KLRG1, KMT2A, KMT2C, KMT2D, KMT2E, KMT5B, KNOP1, KNTC1, KPNA1, KPNA2, KPNA5, KPNB1, KPTN, KRABD2, KRABD4, KRAS,
KRCC1, KRI1, KRIT1, KRT10, KRT10-AS1, KRT18, KRT23, KRT8, KRTAP9-6, KRTCAP2, KRTDAP, KTN1, L3HYPDH, L3MBTL1, L3MBTL2, L3MBTL3, LACC1, LACTB, LACTB2, LAD1, LAMA2, LAMA3, LAMC1, LAMP1, LAMP2,
LANCL1, LAP3, LARGE1, LARP1B, LARP4, LARP7, LARS2, LASP1, LATS1, LATS2, LAYN, LBR, LBX2, LCA5L, LCAT, LCLAT1, LCOR, LCORL, LDAF1, LDAH, LDB1, LDHA, LDLR, LDLRAD4, LEF1,
LEFTY1, LEMD2, LEMD3, LENG8, LEO1, LEPR, LEPROT, LFNG, LGALS3BP, LGALS8, LGALSL, LGI4, LGMN, LGR4, LHFPL4, LHFPL5, LHX3, LIAS, LIFR, LIG1, LIG4, LIMA1, LIMD1, LIME1, LIMK2,
LIMS1, LIN28B, LIN37, LIN52, LIN54, LIN9, LINGO1, LINS1, LIPA, LIPE, LIPT1, LIPT2, LITAF, LLGL2, LMAN1, LMAN2, LMCD1, LMF1, LMF2, LMNA, LMNB2, LMO4, LMTK2, LMTK3, LNPEP,
LNX1, LOC645967, LONP1, LONP2, LONRF1, LONRF3, LOXL1, LPCAT2, LPCAT3, LPCAT4, LPGAT1, LPIN1, LPIN2, LRAT, LRCH3, LRCH4, LRCOL1, LRFN2, LRFN3, LRGUK, LRIF1, LRP1, LRP10, LRP11, LRP12,
LRP2BP, LRP5, LRP6, LRPAP1, LRPPRC, LRR1, LRRC1, LRRC27, LRRC28, LRRC37A3, LRRC37B, LRRC40, LRRC41, LRRC42, LRRC46, LRRC49, LRRC58, LRRC71, LRRC75B, LRRC8D, LRRC8E, LRRC9, LRRD1, LRRFIP1, LRRFIP2,
LRRIQ1, LRRIQ3, LRSAM1, LRWD1, LSAMP, LSG1, LSM1, LSM10, LSM11, LSM14B, LSM2, LSM5, LSM7, LSM8, LSR, LSS, LTAP1, LTBP1, LTBP3, LTBP4, LTBR, LTO1, LTV1, LUC7L, LUC7L2,
LUC7L3, LUZP1, LY6D, LYAR, LYL1, LYNX1, LYPLA1, LYPLA2, LYPLAL1, LYRM1, LYRM2, LYRM4, LYRM9, LYSET, LYVE1, LYZ, LZIC, LZTR1, LZTS2, LZTS3, M6PR, MAB21L3, MACF1, MACO1, MACROD1,
MACROH2A1, MAD2L1BP, MAD2L2, MADCAM1, MAEL, MAF, MAF1, MAFA, MAFB, MAFF, MAFK, MAGED1, MAGEF1, MAGI1, MAGI2, MAGOH, MAGOHB, MAIP1, MAK16, MALSU1, MALT1, MAML1, MAML2, MAML3, MAN1A1,
MAN1A2, MAN1B1, MAN2A2, MAN2C1, MANBA, MANBAL, MANEAL, MANSC1, MAP1B, MAP1LC3B, MAP2K2, MAP2K3, MAP2K4, MAP2K6, MAP3K1, MAP3K13, MAP3K14, MAP3K15, MAP3K3, MAP3K5, MAP3K8, MAP4, MAP4K3, MAP4K4, MAP7D1,
MAPDA, MAPK1, MAPK11, MAPK12, MAPK13, MAPK14, MAPK1IP1L, MAPK6, MAPK8, MAPK8IP1, MAPK8IP2, MAPK8IP3, MAPK9, MAPKAP1, MAPKAPK2, MAPKAPK3, MAPKBP1, MAPRE2, MARCHF10, MARCHF2, MARCHF3, MARCHF4, MARCHF5, MARCHF6, MARCHF7,
MARCHF8, MARCHF9, MARF1, MARK3, MARK4, MARS1, MARVELD2, MASP1, MASP2, MAST1, MAST3, MASTL, MAT2A, MAT2B, MATCAP2, MATN3, MATR3, MAU2, MAVS, MAZ, MB21D2, MBD1, MBD2, MBD3, MBD3L1,
MBD4, MBD6, MBNL3, MBOAT7, MBP, MBTPS1, MBTPS2, MC3R, MC5R, MCAM, MCAT, MCC, MCCC1, MCCC2, MCEE, MCF2L, MCL1, MCM10, MCM3, MCM3AP, MCM4, MCM7, MCM8, MCM9, MCMBP,
MCMDC2, MCOLN1, MCRIP1, MCRIP2, MCTP2, MCU, MDC1, MDGA1, MDH2, MDM2, MDM4, MDP1, MEA1, MECOM, MED12L, MED13L, MED15, MED16, MED19, MED21, MED22, MED23, MED27, MED28, MED29,
MED30, MED31, MED7, MED8, MED9, MEF2A, MEF2B, MEGF10, MEGF9, MEIS1, MEIS2, MELK, MEMO1, MEPCE, MERTK, MEST, MET, METAP1, METAP1D, METAP2, METTL1, METTL13, METTL15, METTL16, METTL17,
METTL18, METTL21A, METTL22, METTL2A, METTL2B, METTL5, METTL6, METTL8, METTL9, MEX3A, MEX3C, MEX3D, MFAP3, MFAP3L, MFF, MFGE8, MFN2, MFNG, MFRP, MFSD1, MFSD11, MFSD12, MFSD2A, MGA, MGAT1,
MGAT2, MGAT4A, MGAT4B, MGAT5, MGMT, MGRN1, MGST1, MGST2, MIA2, MIA3, MIB1, MIB2, MICAL1, MICAL3, MICOS13, MICU2, MICU3, MIDEAS, MIEF1, MIEN1, MIER3, MIF4GD, MIMS2, MIPEP, MIPOL1,
MIR9-1HG, MIS12, MIS18A, MIS18BP1, MISFA, MISO1, MISP3, MITD1, MIX23, MIXL1, MKKS, MKLN1, MKNK1, MKRN2, MKS1, MLEC, MLF1, MLF2, MLLT1, MLLT10, MLLT6, MLPH, MLST8, MLX, MLXIPL,
MMD, MME, MMS19, MMUT, MNAT1, MNMIP1, MOAP1, MOB1B, MOB3B, MOB4, MOCOS, MOCS1, MOCS2, MOGAT1, MOGAT3, MOGS, MOK, MON2, MORN1, MORN5, MOV10, MOV10L1, MPC1, MPC2, MPHOSPH10,
MPHOSPH6, MPHOSPH8, MPHOSPH9, MPIG6B, MPND, MPPE1, MPV17, MPZL1, MRAS, MRFAP1, MRGBP, MRI1, MRM3, MRNIP, MRO, MROH8, MRPL1, MRPL10, MRPL11, MRPL12, MRPL13, MRPL15, MRPL16, MRPL17, MRPL19,
MRPL21, MRPL24, MRPL28, MRPL3, MRPL30, MRPL32, MRPL33, MRPL34, MRPL36, MRPL38, MRPL39, MRPL40, MRPL44, MRPL45, MRPL47, MRPL48, MRPL49, MRPL51, MRPL52, MRPL53, MRPL54, MRPL58, MRPL9, MRPS10, MRPS14,
MRPS15, MRPS16, MRPS17, MRPS18A, MRPS18B, MRPS18C, MRPS2, MRPS21, MRPS22, MRPS24, MRPS25, MRPS27, MRPS30, MRPS31, MRPS33, MRPS34, MRPS35, MRPS5, MRPS6, MRRF, MSANTD2, MSANTD3, MSH3, MSH4, MSH5,
MSH6, MSI2, MSL1, MSL2, MSMO1, MSRA, MSRB2, MST1, MSTO1, MSX1, MT1E, MT1M, MT1X, MT2A, MTA1, MTA2, MTA3, MTAP, MTARC2, MTBP, MTCH1, MTCH2, MTCL2, MTCP1, MTERF2,
MTERF3, MTERF4, MTF1, MTF2, MTFMT, MTFP1, MTFR1L, MTG1, MTG2, MTHFD1, MTHFD1L, MTHFD2L, MTHFS, MTIF2, MTLN, MTM1, MTMR1, MTMR10, MTMR14, MTMR3, MTNAP1, MTO1, MTOR, MTPAP, MTR,
MTRES1, MTRF1L, MTRFR, MTRR, MTTP, MTX1, MTX2, MTX3, MUC1, MUS81, MVP, MXD1, MXD4, MXI1, MXRA7, MXRA8, MYADM, MYB, MYBL2, MYCBP, MYCBP2, MYD88, MYDGF, MYEF2, MYEOV,
MYG1, MYH7B, MYH9, MYL12B, MYL6B, MYLIP, MYNN, MYO18A, MYO1B, MYO1E, MYO1F, MYO7A, MYO9A, MYOM1, MYORG, MYSM1, MZF1, MZT2A, MZT2B, N4BP2, N4BP2L1, NAA20, NAA30, NAA50, NAA60
